PSMC5
Homo sapiens, Enrichr library BioPlex 2017

Set type: proteins that physically interact with the named protein or belong to its complex
Resource: http://bioplex.hms.harvard.edu/

Genes (57):
ABRAXAS1, ABRAXAS2, ADRM1, ATF7, BIRC6, CCDC74B, CCDC92, CEP83, COG4, EDEM2, FGFR1OP2, GCC2, GIT1, HBB, IKBIP, ITPRIP, MED4, MOB4, PAAF1, PDCL, PRKG1, PSMB3, PSMB9, PSMC1, PSMC2,
PSMC3, PSMC4, PSMC6, PSMD1, PSMD10, PSMD11, PSMD12, PSMD13, PSMD14, PSMD2, PSMD3, PSMD4, PSMD5, PSMD6, PSMD7, RALBP1, RECQL, RGPD5, RGPD8, RUNX1T1, SIKE1, SKA1, SSNA1, STRIP1, STRN,
THAP11, TRAF6, TXNDC11, UCHL5, USP4, VPS52, ZFAND2B
